syndromic X-linked intellectual disability 5
Mus musculus, Rat Genome Database disease ontology annotations

A syndromic X-linked intellectual disability characterized by intellectual disability and variable features including choreoathetosis, hydrocephalus, Dandy-Walker malformation, seizures, and iron or calcium deposition in the brain that has material basis in mutation in the AP1S2 gene on chromosome Xp22.

Identifier: DOID:0060800
Synonyms: Dandy-Walker malformation with mental retardation, basal ganglia disease, and seizures; Fried syndrome; mental retardation, X-linked 59; mental retardation, X-linked syndromic 21; mental retardation, X-linked syndromic 5; mental retardation, X-linked syndromic, Fried type
Parent terms: is a syndromic X-linked intellectual disability; is a X-linked recessive disease; is a visual epilepsy; is a Dandy-Walker syndrome; is a basal ganglia disease
Evidence codes: IAGP association of genotype and phenotype; ISO sequence orthology

Genes annotated directly (2):
- Ap1s2 (adaptor-related protein complex 1, sigma 2 subunit): IAGP from MouseDO; ISO from OMIM; ISO from CTD PMID:17186471; 1 more
- Cul4b (cullin 4B): ISO from ClinVar PMID:25741868
